Phenotype: absent palatine gland
Species: Mus musculus
Database: Mouse Genome Informatics, Mammalian Phenotype annotations of single-gene genotypes
Description: absence of the salivary gland of the hard palate
Identifier: MP:0009533
Synonyms: absent glandulae palatinae
Parent terms: is a abnormal palatine gland morphology

Genes whose perturbation gives this phenotype (2):
- Edar (ectodysplasin-A receptor): Edar<dl-J>/Edar<dl-J> PMID:20969842
- Sox2 (SRY (sex determining region Y)-box 2): Sox2<tm2Lpev>/Sox2<tm3Lpev> PMID:17522155
